Organism: Homo sapiens
Source: ChEA3 tissue library, other lower GI
Content: genes co-expressed with the factor in samples of this tissue

Co-expressed genes (300):
RPL12P30, AP000889.1, MTCYBP24, FBXO36P1, RP11-640N20.9, HNRNPKP5, TRBV4-2, DUTP5, RP11-178D12.2, AC092610.12, PAICSP5, RPSAP2, TRBV4-3, ALDH7A1P1, ST13P20, RP11-641A6.5, EEF1A1P20, RP3-403A15.1, MTCYBP23, PCGF7P, CTD-2518G19.1, RPL30P13, U82695.5, YBX1P2, RPL35P9,
SYT6, RP11-708L7.7, GARIN2, RP11-665C16.1, RP11-439A17.5, ALG1L8P, RHO, GOLGA8IP, SAMM50P1, RP11-288G3.4, RP11-532F6.2, SMIM45, RP11-715L17.1, RP11-12M9.3, HNRNPA1P69, PPIAP29, AC079776.4, RAB6D, RAP1AP, UBA52P7, FMO10P, ZFYVE9P1, RP11-983G14.3, ALG1L10P, RP11-341D18.6,
EXOSC3P1, CA15P1, CTA-292E10.7, RPL29P30, OTOF, LY86, RPL32P31, AL023875.1, RP11-80I15.1, RAX2, RPL7AP65, RPS8P10, AC004870.5, CCL3L1, AC007618.3, RP11-349G13.1, RP11-536C10.1, AC073135.2, RP3-522P13.1, AP000304.12, AC008850.3, AC097533.1, RP5-972B16.2, AC005094.2, RP11-564A8.4,
KNOP1P5, RP11-30M20.1, STIP1P3, RP11-364P2.2, NUTM2HP, TCP1P1, AC011530.4, PROS2P, TUBA3GP, RP11-255I10.1, FOLR2, RPSAP1, AC006461.2, IGLL3P, RP4-595K12.1, AC005251.3, TYW1B, RP1-102E24.1, AC093698.1, RP11-452G18.1, RP11-144H23.2, EEF1A1P33, C14orf39, RP11-159H22.1, ACTBP12,
CBLN2, AC008268.2, ANXA9, RP11-295P9.2, RP11-8L18.2, ENPP7P5, RPL37AP1, TPTE, RP11-349N19.2, HS3ST4, LAGE3P1, POM121L1P, CTD-2302E22.5, RPL35AP30, OLIG1, RPL21P17, TPO, YBX3P1, RP11-3L10.3, MAMSTR, CBX3P5, KLK4, CEACAM3, RP11-561B11.1, CTNNA1P1,
GABRA3, C1orf94, QRSL1P3, RBPJL, ZNF454, RP11-193H5.7, RP11-529K1.3, UBBP2, OXER1, RAB43P1, CIDEA, KRT8P41, ACTG1P15, RP11-690D19.1, RP11-423E7.1, RPS3P2, TAS2R10, RPL5P9, C1orf216, RPSAP26, RP11-104D3.2, ZNF775, PCBP3, RAB7B, RP11-795F19.5,
CTD-2666L21.3, RPL10AP5, LYPD2, RPS2P6, KATNBL1P6, CRIP3, RP11-613M5.1, ACTBP1, RPL35AP3, RP11-483K5.2, CCDC85A, TP53TG3, FAR2P2, FAM110B, AP000620.1, BBS4, APOM, MYL6P3, OR13C2, AL136097.1, APH1B, STPG2, C1QTNF4, UCN2, RPL29P23,
AC006011.4, LRRC63, ARHGAP42P1, RP11-546B8.3, GSTA4, RP1-27O5.3, RP11-652G5.2, RPL13AP23, AL590235.1, PXDNL, H3P44, RPL5P25, NUP43, UBE2SP2, BTBD19, RP11-119F7.3, RAB38, SYT1, ITGB3BP, AC005480.1, FAM153A, PTHLH, FAM120A2P, H3P12, CRYBB1,
NBPF17P, RPL35AP26, RP11-555K12.2, RP4-733B9.1, PRELID3BP5, ADAMTS7P3, CDO1, FGF20, RBMX, RP11-424C20.2, RPS10-NUDT3, RP11-395P16.1, RP11-439L8.2, SLC5A8, GNRH2, CENPA, RP11-551G24.3, CTB-1048E9.7, ATP6V1G2-DDX39B, AC010412.1, AC022405.1, RP11-386M24.4, LRRCC1, RPS2P52, RP11-38O23.3,
NCBP2, RPS27AP2, RPL9P25, CBX1P4, STAC2, HPDL, REM1, RP11-810K23.9, RPS4XP20, OR51E2, FOXRED2, AGTR2, CSDC2, LSAMP, UBE2V1P2, SHISA6, CATSPER1, RFESD, RPL7P24, ELOVL4, RP3-323K23.3, ACTB, GRIA2, GPR42, RP11-428G5.6,
USP27X, ATP8A2, RPL3P9, C8orf44-SGK3, TYMS, VWC2, AC009060.2, RP11-553N16.1, RP11-65B7.2, ANKRD26P2, TIPE2, ADRB1, RP11-583F2.1, RPL5P23, DCLRE1B, RP11-545J16.1, AC073900.4, CEP19, IFITM10, CBX1, RP11-3B12.4, SPTSSB, RP11-807H22.5, RP4-559A3.7, PPP1R8P1,
PCDHB3, AC079250.1, NF1P1, GP1BA, GOLGA6L2, TULP1, RP11-35D5.4, MTCO1P1, SLCO1B7, RMI2, RPL35AP21, RPL37AP8, TBC1D19, HNRNPA1P35, ANXA2R, NAP1L2, CELF4, KLKP1, ATPSCKMT, ASPHD1, RPL6P30, MALSU1, FGFBP3, RP11-1109M24.7, TRPC3

Transcription factor: TBX22 (T-box transcription factor 22)
